Kidney Failure, Acute
Homo sapiens, Harmonizome dataset HuGE Navigator Gene-Phenotype Associations

Set type: phenotype
Association: gene-phenotype associations by automated GWAS curation
Measurement: genetic association by text-mining

Genes (15):
ACE, AGT, AGTR1, APOE, C4BPA, COMT, CYBA, CYP11B2, CYP3A4, HSPA8, IL10, IL1B, IL6, TNF, VEGFA
